abnormality of the autonomic nervous system
Homo sapiens, Harmonizome dataset GWASdb SNP-Phenotype Associations

An abnormality of the autonomic nervous system. (Human Phenotype Ontology, HP_0002270)

Link: http://jjwanglab.org/gwasdb/gwasdb2/gwasdb2/go_trait/HP:0002270
Set type: phenotype
Association: gene-phenotype associations by manual GWAS curation
Measurement: genetic association by data aggregation from genome-wide association and other genetic association studies

Genes (21):
- PTCD3 (pentatricopeptide repeat domain 3)
- STAR (steroidogenic acute regulatory protein)
- PIK3AP1 (phosphoinositide-3-kinase adaptor protein 1)
- MARK2 (microtubule affinity regulating kinase 2)
- ST6GAL1 (ST6 beta-galactoside alpha-2,6-sialyltransferase 1)
- FGF14 (fibroblast growth factor 14)
- RASGRF2 (Ras protein specific guanine nucleotide releasing factor 2)
- PLXNA2 (plexin A2)
- DOCK9 (dedicator of cytokinesis 9)
- YAE1 (YAE1 maturation factor of ABCE1)
- WIPI1 (WD repeat domain, phosphoinositide interacting 1)
- PRUNE2 (prune homolog 2 with BCH domain)
- GALNT13 (polypeptide N-acetylgalactosaminyltransferase 13)
- HDGFL3 (HDGF like 3)
- CALCR (calcitonin receptor)
- LENG8 (leukocyte receptor cluster member 8)
- RYR3 (ryanodine receptor 3)
- SAMD3 (sterile alpha motif domain containing 3)
- NUMB (NUMB endocytic adaptor protein)
- SLC24A3 (solute carrier family 24 member 3)
- LRP1B (LDL receptor related protein 1B)
